decreased susceptibility to age related obesity
Mus musculus (genes given as human orthologs), Harmonizome dataset MPO Gene-Phenotype Associations

reduced probability of excessive weight gain that is progressive with age (Mammalian Phenotype Ontology, MP_0003213)

Link: http://www.informatics.jax.org/searches/Phat.cgi?id=MP:0003213
Set type: phenotype
Association: gene-phenotype associations from phenotyping studies of knockout mice
Measurement: association by various assays depending on phenotype

Genes (8):
ARRDC3 CIDEC COL1A1 DUSP1 EPM2AIP1 OPA1 SLC13A5 ZFAND5
